ER to Golgi ceramide transport
Macaca mulatta, Gene Ontology annotations

The directed movement of a ceramide from the endoplasmic reticulum (ER) to the Golgi. Ceramides are a class of lipid composed of sphingosine linked to a fatty acid.

Identifier: GO:0035621
Synonyms: endoplasmic reticulum to Golgi ceramide transport; ER to Golgi ceramide translocation; non-vesicular ceramide trafficking
Parent terms: is a intracellular lipid transport; is a ceramide transport
Aspect: biological process
Evidence codes: IBA biological aspect of ancestor; IEA electronic annotation

Genes annotated directly (4):
- CERT1 (ceramide transporter 1): involved in, IEA; IBA
- PLEKHA8 (pleckstrin homology domain containing A8): involved in, IBA; IEA
- SGPP1 (sphingosine-1-phosphate phosphatase 1): involved in, IEA
- VAPA (VAMP associated protein A): involved in, IEA
